# prostate adenocarcinoma cell line

Organism: Homo sapiens
Source: Harmonizome dataset TISSUES Text-mining Tissue Protein Expression Evidence Scores
Set type: tissue
Association: protein-tissue associations from automated text-mining of biomedical literature
Measurement: association by text-mining

Genes (66):
AR, MSMB, ARHGAP21, HSD17B7, DMTN, KLK3, SV2B, KLK2, TSPAN8, PTK6, GLG1, PDP1, ZFX, ALOX15, KLRC3, PRDM2, RXFP1, AKR1C2, KHDRBS1, TAS1R3, ZFY, VCAN, ARHGAP1, HAS3, DHRS9,
LMAN1, ALOX12, BUB1B, GSTP1, ITGA3, PLG, NR0B2, TP53, ANGPTL4, AKR1C3, INA, ARHGEF1, MAEA, HAS2, ADIPOR2, SFRP1, ACTA1, ADIPOR1, IGFBP3, TNS1, ASCL1, PTEN, HSD17B6, TGFBR1, DKK1,
SELPLG, BAX, RPS6, JAK1, CD40LG, HDAC1, BCL2L1, CYP2C19, DCN, LOX, EIF2AK3, RUNX2, ACTB, ACTG1, GAPDH, SELE
